Transcription factor: TBX21 (T-box transcription factor 21) (part 4 of 4)
Species: Homo sapiens
Database: TFLink, small- and large-scale evidence

Targets, continued:
SLC35B4, SLC35C1, SLC35D1, SLC35D2, SLC35D3, SLC35D4, SLC35E1, SLC35E2A, SLC35E2B, SLC35E3, SLC35E4, SLC35F1, SLC35F2, SLC35F3, SLC35F5, SLC35F6, SLC35G1, SLC35H1, SLC36A1, SLC36A3, SLC36A4, SLC37A1, SLC37A2, SLC37A3, SLC38A1,
SLC38A10, SLC38A12, SLC38A2, SLC38A5, SLC38A6, SLC38A7, SLC38A9, SLC39A1, SLC39A11, SLC39A13, SLC39A14, SLC39A3, SLC39A6, SLC39A7, SLC39A8, SLC39A9, SLC3A2, SLC40A1, SLC41A1, SLC41A2, SLC41A3, SLC43A1, SLC43A3, SLC44A1, SLC44A3,
SLC45A4, SLC47A2, SLC48A1, SLC49A4, SLC4A11, SLC4A1AP, SLC4A2, SLC4A4, SLC4A5, SLC4A7, SLC4A8, SLC50A1, SLC51B, SLC5A3, SLC5A6, SLC60A1, SLC60A2, SLC61A1, SLC66A1, SLC66A2, SLC66A3, SLC67A1, SLC67A2, SLC68A1, SLC6A16,
SLC6A20, SLC6A4, SLC6A6, SLC71A1, SLC71A2, SLC71A3P, SLC75A1, SLC7A1, SLC7A11, SLC7A4, SLC7A5, SLC7A6, SLC7A6OS, SLC9A1, SLC9A4, SLC9A6, SLC9A7, SLC9A8, SLC9A9, SLC9B1, SLC9B2, SLC9C2, SLC9D1, SLCO2B1, SLCO3A1,
SLCO4A1, SLCO4C1, SLF1, SLF2, SLFN11, SLFN12, SLFN12L, SLFN13, SLFN5, SLIRP, SLIRP-OT1, SLK, SLMAP, SLPI, SLTM, SLU7, SLX4, SLX4IP, SLX9, SMAD2, SMAD3, SMAD4, SMAD5, SMAD6, SMAD7,
SMAGP, SMAP1, SMAP2, SMARCA2, SMARCA4, SMARCA5, SMARCAD1, SMARCAL1, SMARCC1, SMARCC2, SMARCD1, SMARCD2, SMARCD3, SMARCE1, SMC1A, SMC1B, SMC2, SMC3, SMC4, SMC5, SMC6, SMCHD1, SMCO4, SMCR8, SMDT1,
SMG1, SMG5, SMG6, SMG7, SMG8, SMIM1, SMIM10L1, SMIM12, SMIM13, SMIM14, SMIM15, SMIM19, SMIM20, SMIM26, SMIM29, SMIM30, SMIM36, SMIM7, SMIM8, SMKR1, SMNDC1, SMPD1, SMPD2, SMPD3, SMPD4,
SMR3A, SMU1, SMUG1, SMURF1, SMURF2, SMYD2, SMYD3, SMYD4, SMYD5, SNAI1, SNAI2, SNAI3, SNAP23, SNAP29, SNAP47, SNAPC1, SNAPC2, SNAPC3, SNAPC4, SNAPC5, SNAPIN, SND1, SNF8, SNIP1, SNN,
SNORC, SNRK, SNRNP200, SNRNP25, SNRNP27, SNRNP35, SNRNP40, SNRNP48, SNRNP70, SNRPA, SNRPA1, SNRPB, SNRPB2, SNRPC, SNRPD1, SNRPD2, SNRPD3, SNRPE, SNRPF, SNRPG, SNRPN, SNTB2, SNU13, SNUPN, SNURF,
SNX1, SNX10, SNX11, SNX12, SNX13, SNX14, SNX15, SNX16, SNX17, SNX18, SNX19, SNX2, SNX20, SNX24, SNX25, SNX27, SNX29, SNX3, SNX30, SNX4, SNX5, SNX8, SNX9, SOAT2, SOCS1,
SOCS2, SOCS3, SOCS4, SOCS5, SOCS7, SOD1, SOD2, SOHLH2, SON, SORBS1, SORBS3, SORL1, SORT1, SOS1, SOS2, SOST, SOWAHC, SOWAHD, SOX12, SOX6, SOX7, SOX8, SOX9, SP1, SP100,
SP110, SP140, SP140L, SP2, SP3, SP4, SP6, SP7, SP9, SPA17, SPACA3, SPACA5, SPACA6, SPACA9, SPAG1, SPAG16, SPAG4, SPAG5, SPAG6, SPAG7, SPAG8, SPAG9, SPART, SPAST, SPATA1,
SPATA13, SPATA17, SPATA2, SPATA20, SPATA22, SPATA24, SPATA2L, SPATA31H1, SPATA33, SPATA4, SPATA7, SPATC1, SPATC1L, SPATS2, SPC24, SPC25, SPCS1, SPCS2, SPDYA, SPECC1, SPECC1L, SPEF1, SPEF2, SPEG, SPEN,
SPESP1, SPG11, SPG21, SPG7, SPHK1, SPHK2, SPIB, SPICE1, SPIDR, SPIN1, SPIN2B, SPIN3, SPIN4, SPINT2, SPIRE1, SPIRE2, SPMIP4, SPN, SPNS1, SPNS2, SPNS3, SPOCD1, SPOCK2, SPON2, SPOP,
SPOPL, SPOUT1, SPPL2A, SPPL2B, SPPL3, SPRED1, SPRED2, SPRING, SPRY1, SPRY2, SPRY4, SPRYD3, SPRYD4, SPRYD7, SPSB1, SPSB2, SPSB3, SPTAN1, SPTB, SPTBN1, SPTBN4, SPTBN5, SPTLC1, SPTLC2, SPTSSA,
SPTY2D1, SQLE, SQOR, SQSTM1, SRA1, SRBD1, SRC, SRCAP, SRD5A1, SRD5A3, SREBF1, SREBF2, SREK1, SREK1IP1, SRF, SRFBP1, SRGAP1, SRGAP2, SRGAP2C, SRGAP3, SRGN, SRI, SRM, SRP14, SRP19,
SRP54, SRP68, SRP72, SRP9, SRPK1, SRPK2, SRPRA, SRPRB, SRRD, SRRM1, SRRM2, SRRM3, SRRM5, SRRT, SRSF1, SRSF10, SRSF11, SRSF2, SRSF3, SRSF4, SRSF5, SRSF6, SRSF7, SRSF8, SRSF9,
SRXN1, SS18, SS18L1, SS18L2, SSB, SSBP1, SSBP2, SSBP3, SSBP4, SSC5D, SSH1, SSH2, SSNA1, SSPN, SSPOP, SSR1, SSR2, SSR3, SSR4, SSRP1, SSTR2, SSU72, SSUH2, SSX2IP, ST13,
ST20, ST3GAL1, ST3GAL2, ST3GAL3, ST3GAL4, ST3GAL5, ST3GAL6, ST6GAL1, ST6GALNAC3, ST6GALNAC4, ST6GALNAC6, ST7, ST7L, ST8SIA1, ST8SIA4, ST8SIA6, STAG1, STAG2, STAG3, STAM, STAM2, STAMBP, STAMBPL1, STAP1, STAP2,
STARD10, STARD13, STARD3, STARD3NL, STARD4, STARD6, STARD7, STAT1, STAT2, STAT3, STAT4, STAT5A, STAT5B, STAT6, STAU1, STAU2, STBD1, STEAP1B, STEEP1, STIL, STIM1, STIM2, STIMATE, STIMATE-MUSTN1, STING1,
STIP1, STK10, STK11, STK11IP, STK16, STK17A, STK17B, STK24, STK25, STK26, STK3, STK32C, STK35, STK36, STK38, STK38L, STK4, STK40, STKLD1, STMN1, STMN3, STMP1, STN1, STOM, STOML1,
STOML2, STPG1, STPG2, STPG4, STRADA, STRADB, STRAP, STRIP1, STRN, STRN3, STRN4, STT3A, STT3B, STUM, STX10, STX11, STX12, STX16, STX16-NPEPL1, STX18, STX2, STX3, STX4, STX5, STX6,
STX7, STX8, STXBP1, STXBP3, STXBP4, STXBP5, STYK1, STYX, STYXL1, SUB1, SUCLA2, SUCLG1, SUCLG2, SUCNR1, SUCO, SUDS3, SUFU, SUGCT, SUGP1, SUGP2, SUGT1, SULF2, SULT1B1, SULT6B1, SUMF1,
SUMF2, SUMO1, SUMO2, SUN1, SUN2, SUOX, SUPT16H, SUPT20H, SUPT3H, SUPT4H1, SUPT5H, SUPT6H, SUPT7L, SUPV3L1, SURF1, SURF2, SURF4, SUSD1, SUSD3, SUSD4, SUSD6, SUV39H2, SUZ12, SV2B, SVBP,
SVIL, SVIP, SWAP70, SWI5, SWSAP1, SWT1, SYAP1, SYBU, SYCE2, SYCE3, SYCP2, SYDE2, SYF2, SYK, SYMPK, SYN1, SYNC, SYNCRIP, SYNDIG1L, SYNE1, SYNE2, SYNE3, SYNGAP1, SYNGR2, SYNGR3,
SYNGR4, SYNJ1, SYNJ2, SYNJ2BP, SYNJ2BP-COX16, SYNPO2, SYNRG, SYP, SYPL1, SYS1, SYS1-DBNDD2, SYT11, SYT12, SYT17, SYT5, SYT7, SYTL1, SYTL2, SYTL3, SYVN1, SZRD1, SZT2, TAB1, TAB2, TAB3,
TACC1, TACC3, TACO1, TACR1, TACR2, TACSTD2, TADA1, TADA3, TAF1, TAF10, TAF11, TAF12, TAF13, TAF15, TAF1A, TAF1B, TAF1C, TAF1D, TAF2, TAF3, TAF4, TAF4B, TAF5, TAF6, TAF6L,
TAF7, TAF8, TAF9, TAF9B, TAFA2, TAFAZZIN, TAGAP, TAGLN2, TAL2, TALDO1, TAMALIN, TAMM41, TANC1, TANGO2, TANGO6, TANK, TAOK1, TAOK2, TAOK3, TAP1, TAP2, TAPBP, TAPBPL, TAPT1, TARBP1,
TARBP2, TARDBP, TARS1, TARS2, TARS3, TAS1R1, TAS2R14, TASL, TASOR, TASP1, TATDN2, TATDN3, TAX1BP3, TBC1D1, TBC1D10A, TBC1D10B, TBC1D10C, TBC1D13, TBC1D14, TBC1D15, TBC1D16, TBC1D17, TBC1D19, TBC1D2, TBC1D20,
TBC1D22A, TBC1D23, TBC1D24, TBC1D25, TBC1D2B, TBC1D31, TBC1D32, TBC1D4, TBC1D5, TBC1D7, TBC1D8, TBC1D8B, TBC1D9B, TBCB, TBCC, TBCCD1, TBCD, TBCE, TBCEL, TBCK, TBK1, TBKBP1, TBL1X, TBL1XR1, TBL2,
TBL3, TBP, TBPL1, TBR1, TBX1, TBX10, TBX15, TBX21, TBX6, TBXAS1, TC2N, TCAF1, TCAF2C, TCEA1, TCEA2, TCEANC, TCEANC2, TCERG1, TCF12, TCF19, TCF24, TCF25, TCF3, TCF4, TCF7,
TCF7L2, TCFL5, TCHP, TCIRG1, TCN2, TCOF1, TCP1, TCP11, TCP11L1, TCP11L2, TCTA, TCTN1, TCTN3, TDG, TDP1, TDP2, TDRD15, TDRD3, TDRD7, TDRKH, TEAD1, TEC, TECPR1, TECPR2, TECR,
TECTA, TEDC1, TEDC2, TEFM, TENT2, TENT4A, TENT4B, TENT5A, TENT5C, TEP1, TERF1, TERF2, TERF2IP, TES, TESC, TESK1, TESK2, TESMIN, TESPA1, TET1, TET2, TET3, TEX10, TEX14, TEX2,
TEX261, TEX30, TEX38, TEX53, TEX9, TFAM, TFAP2A, TFAP4, TFB1M, TFB2M, TFCP2, TFDP1, TFDP2, TFEB, TFG, TFPT, TFR2, TFRC, TG, TGDS, TGFB1, TGFB3, TGFBR1, TGFBR2, TGFBR3,
TGFBR3L, TGIF1, TGIF2, TGIF2-RAB5IF, TGM2, TGM5, TGOLN2, TGS1, THADA, THAP1, THAP11, THAP12, THAP2, THAP3, THAP4, THAP5, THAP6, THAP7, THAP8, THAP9, THBS1, THBS3, THBS4, THEM4, THEM6,
THEMIS, THG1L, THNSL1, THNSL2, THOC1, THOC2, THOC5, THOC7, THOP1, THRAP3, THSD8, THTPA, THUMPD1, THUMPD2, THUMPD3, THYN1, TIA1, TIAL1, TIAM1, TICAM1, TICAM2, TICRR, TIFA, TIGAR, TIGD1,
TIGD2, TIGD4, TIGD5, TIGD6, TIGD7, TIGIT, TIMCC, TIMELESS, TIMM10, TIMM10B, TIMM17A, TIMM21, TIMM22, TIMM23, TIMM23B, TIMM29, TIMM44, TIMM50, TIMM8A, TIMM8B, TIMM9, TIMMDC1, TIMP1, TIMP2, TINF2,
TIPARP, TIPE1, TIPE2, TIPIN, TIPRL, TIRAP, TJAP1, TJP1, TJP2, TJP3, TK1, TK2, TKFC, TKT, TKTL1, TLCD1, TLCD3B, TLCD4, TLCD5, TLDC2, TLE1, TLE2, TLE3, TLE4, TLE5,
TLE6, TLK1, TLK2, TLN1, TLN2, TLNRD1, TLR1, TLR10, TLR4, TLR5, TLR6, TLR7, TLR9, TM2D1, TM2D3, TM4SF19, TM4SF5, TM6SF1, TM7SF2, TM7SF3, TM9SF1, TM9SF2, TM9SF3, TM9SF4, TMA16,
TMA7, TMBIM1, TMBIM4, TMBIM6, TMC4, TMC6, TMC8, TMCC2, TMCO1, TMCO6, TMED1, TMED10, TMED2, TMED4, TMED5, TMED7, TMED9, TMEM101, TMEM102, TMEM106A, TMEM106B, TMEM106C, TMEM109, TMEM11, TMEM115,
TMEM116, TMEM120A, TMEM120B, TMEM121, TMEM123, TMEM126A, TMEM126B, TMEM127, TMEM128, TMEM129, TMEM130, TMEM131, TMEM131L, TMEM132A, TMEM134, TMEM135, TMEM138, TMEM140, TMEM141, TMEM143, TMEM147, TMEM14A, TMEM14B, TMEM14C, TMEM150A,
TMEM151A, TMEM154, TMEM156, TMEM160, TMEM161A, TMEM161B, TMEM164, TMEM165, TMEM167A, TMEM167B, TMEM168, TMEM169, TMEM170A, TMEM170B, TMEM175, TMEM177, TMEM179B, TMEM18, TMEM181, TMEM182, TMEM183A, TMEM184C, TMEM185A, TMEM185B, TMEM186,
TMEM187, TMEM198, TMEM200A, TMEM201, TMEM204, TMEM205, TMEM208, TMEM209, TMEM213, TMEM214, TMEM216, TMEM217, TMEM218, TMEM219, TMEM220, TMEM221, TMEM222, TMEM223, TMEM229B, TMEM230, TMEM231, TMEM232, TMEM234, TMEM237, TMEM238,
TMEM242, TMEM243, TMEM245, TMEM247, TMEM248, TMEM250, TMEM254, TMEM256, TMEM256-PLSCR3, TMEM258, TMEM259, TMEM260, TMEM263, TMEM266, TMEM267, TMEM268, TMEM273, TMEM33, TMEM35B, TMEM37, TMEM38B, TMEM39A, TMEM39B, TMEM41A, TMEM41B,
TMEM42, TMEM43, TMEM45B, TMEM50A, TMEM50B, TMEM53, TMEM59, TMEM60, TMEM62, TMEM63A, TMEM63B, TMEM64, TMEM65, TMEM67, TMEM68, TMEM69, TMEM70, TMEM71, TMEM72, TMEM79, TMEM80, TMEM87A, TMEM87B, TMEM8B, TMEM9,
TMEM91, TMEM92, TMEM94, TMEM95, TMEM97, TMEM9B, TMF1, TMLHE, TMOD3, TMPO, TMPPE, TMPRSS13, TMPRSS4, TMPRSS5, TMPRSS6, TMPRSS7, TMSB10, TMSB4X, TMT1A, TMTC1, TMTC2, TMTC3, TMTC4, TMUB1, TMUB2,
TMX1, TMX2, TMX3, TMX4, TNC, TNF, TNFAIP1, TNFAIP2, TNFAIP3, TNFAIP8, TNFRSF10A, TNFRSF10B, TNFRSF10C, TNFRSF10D, TNFRSF11A, TNFRSF12A, TNFRSF13B, TNFRSF13C, TNFRSF14, TNFRSF17, TNFRSF18, TNFRSF19, TNFRSF1A, TNFRSF21, TNFRSF4,
TNFRSF8, TNFSF10, TNFSF12, TNFSF13B, TNFSF14, TNFSF15, TNFSF4, TNFSF8, TNFSF9, TNIK, TNIP1, TNIP2, TNIP3, TNK1, TNK2, TNKS, TNKS2, TNNC1, TNNI1, TNNI2, TNNI3K, TNP2, TNPO1, TNPO2, TNPO3,
TNRC18, TNRC6A, TNRC6B, TNRC6C, TNS4, TOB1, TOB2, TOGARAM1, TOLLIP, TOM1, TOM1L2, TOMM20, TOMM20L, TOMM22, TOMM34, TOMM40, TOMM40L, TOMM5, TOMM6, TOMM7, TOMM70, TONSL, TOP1, TOP2A, TOP2B,
TOP3A, TOP3B, TOPBP1, TOPORS, TOR1A, TOR1AIP1, TOR1AIP2, TOR1B, TOR2A, TOR4A, TOX, TOX2, TOX4, TP53, TP53BP1, TP53BP2, TP53I11, TP53I13, TP53I3, TP53INP1, TP53RK, TP53TG5, TP63, TPBG, TPCN1,
TPCN2, TPD52, TPD52L1, TPD52L2, TPD52L3, TPGS1, TPGS2, TPH2, TPI1, TPK1, TPM1, TPM4, TPMT, TPP1, TPP2, TPPP, TPR, TPRA1, TPRG1, TPRG1L, TPRKB, TPRN, TPST1, TPST2, TPT1,
TRA2A, TRA2B, TRABD, TRABD2A, TRAC, TRADD, TRAF1, TRAF2, TRAF3, TRAF3IP3, TRAF4, TRAF5, TRAF6, TRAF7, TRAFD1, TRAJ10, TRAJ11, TRAJ12, TRAJ13, TRAJ14, TRAJ16, TRAJ17, TRAJ18, TRAJ19, TRAJ20,
TRAJ21, TRAJ22, TRAJ23, TRAJ24, TRAJ25, TRAJ26, TRAJ27, TRAJ28, TRAJ29, TRAJ30, TRAJ31, TRAJ32, TRAJ33, TRAJ34, TRAJ35, TRAJ38, TRAJ39, TRAJ41, TRAJ42, TRAJ43, TRAJ44, TRAJ45, TRAJ46, TRAJ47, TRAJ48,
TRAJ49, TRAJ50, TRAJ52, TRAJ53, TRAJ54, TRAJ56, TRAJ57, TRAJ59, TRAJ6, TRAJ61, TRAJ7, TRAJ9, TRAK1, TRAK2, TRAM1, TRAM2, TRANK1, TRAP1, TRAPPC1, TRAPPC10, TRAPPC11, TRAPPC12, TRAPPC13, TRAPPC14, TRAPPC2,
TRAPPC2B, TRAPPC2L, TRAPPC3, TRAPPC4, TRAPPC5, TRAPPC6A, TRAPPC6B, TRAPPC8, TRAPPC9, TRAT1, TRAV1-2, TRAV10, TRAV12-2, TRAV12-3, TRAV13-1, TRAV13-2, TRAV14DV4, TRAV17, TRAV18, TRAV2, TRAV20, TRAV21, TRAV22, TRAV26-1, TRAV26-2,
TRAV36DV7, TRAV38-1, TRAV41, TRAV6, TRAV8-3, TRAV8-6, TRBC2, TRBJ1-1, TRBJ1-2, TRBJ2-1, TRBJ2-2, TRBJ2-2P, TRBJ2-3, TRBJ2-4, TRBJ2-5, TRBJ2-6, TRBJ2-7, TRBV12-5, TRBV19, TRBV20-1, TRBV27, TRBV7-4, TRBV7-7, TRDC, TRDJ1,
TRDMT1, TRDV1, TREM1, TREML2, TRERF1, TREX1, TREX2, TRGV1, TRGV10, TRGV2, TRGV4, TRGV9, TRIAP1, TRIB1, TRIB2, TRIB3, TRIM10, TRIM11, TRIM13, TRIM15, TRIM16, TRIM2, TRIM21, TRIM22, TRIM23,
TRIM24, TRIM25, TRIM26, TRIM27, TRIM28, TRIM29, TRIM3, TRIM31, TRIM32, TRIM33, TRIM34, TRIM35, TRIM36, TRIM37, TRIM38, TRIM39, TRIM4, TRIM40, TRIM41, TRIM44, TRIM45, TRIM46, TRIM47, TRIM5, TRIM52,
TRIM56, TRIM59, TRIM61, TRIM62, TRIM65, TRIM66, TRIM69, TRIM7, TRIM8, TRIM9, TRIO, TRIOBP, TRIP10, TRIP11, TRIP12, TRIP13, TRIP4, TRIR, TRMO, TRMT1, TRMT10A, TRMT10B, TRMT10C, TRMT11, TRMT112,
TRMT13, TRMT1L, TRMT2A, TRMT2B, TRMT44, TRMT5, TRMT6, TRMT61A, TRMT61B, TRMU, TRNAU1AP, TRNT1, TROAP, TRPC1, TRPC4AP, TRPM2, TRPM7, TRPM8, TRPS1, TRPV2, TRPV3, TRUB1, TRUB2, TSACC, TSC1,
TSC2, TSC22D1, TSC22D2, TSC22D3, TSC22D4, TSEN15, TSEN54, TSFM, TSG101, TSGA10, TSHR, TSHZ1, TSHZ2, TSLIG1, TSLIG2, TSLIG3B, TSLIG3C, TSN, TSNARE1, TSNAX, TSNAX-DISC1, TSNAXIP1, TSPAN1, TSPAN10, TSPAN12,
TSPAN14, TSPAN17, TSPAN32, TSPAN33, TSPAN4, TSPAN5, TSPAN9, TSPOAP1, TSPYL1, TSPYL2, TSPYL4, TSPYL5, TSR1, TSR2, TSR3, TSSC4, TSSK6, TST, TSTD1, TSTD2, TSTD3P, TTBK1, TTBK2, TTC1, TTC12,
TTC13, TTC14, TTC16, TTC17, TTC19, TTC21A, TTC21B, TTC22, TTC23, TTC27, TTC28, TTC29, TTC3, TTC31, TTC32, TTC33, TTC34, TTC38, TTC39A, TTC39C, TTC4, TTC5, TTC7A, TTC7B, TTC8,
TTC9, TTC9B, TTC9C, TTF1, TTF2, TTI1, TTI2, TTK, TTL, TTLL1, TTLL11, TTLL12, TTLL3, TTLL4, TTLL5, TTLL6, TTLL9, TTPAL, TTYH1, TTYH2, TTYH3, TUB, TUBA1A, TUBA1B, TUBA1C,
TUBA4A, TUBA4B, TUBA8, TUBB, TUBB2A, TUBB3, TUBB4A, TUBB4B, TUBE1, TUBG1, TUBGCP2, TUBGCP3, TUBGCP5, TUBGCP6, TUFM, TUFT1, TULP2, TULP3, TULP4, TUSC2, TUT1, TUT4, TUT7, TVP23A, TVP23B,
TVP23C, TWF1, TWF2, TWNK, TWSG1, TXK, TXLNA, TXLNB, TXLNG, TXN, TXN2, TXNDC11, TXNDC12, TXNDC15, TXNDC16, TXNDC17, TXNDC9, TXNIP, TXNL1, TXNL4A, TXNL4B, TXNRD1, TXNRD2, TYK2, TYMP,
TYMS, TYRO3, TYROBP, TYSND1, TYW1, TYW1B, TYW2, TYW3, TYW5, TZMP1, U2AF2, U2SURP, UACA, UAP1, UAP1L1, UBA1, UBA2, UBA3, UBA5, UBA52, UBA6, UBA7, UBAC1, UBAC2, UBALD1,
UBALD2, UBAP1, UBAP2, UBAP2L, UBASH3A, UBASH3B, UBB, UBC, UBE2A, UBE2B, UBE2C, UBE2D1, UBE2D2, UBE2D3, UBE2D4, UBE2E1, UBE2E3, UBE2F, UBE2F-SCLY, UBE2G1, UBE2G2, UBE2H, UBE2I, UBE2J1, UBE2J2,
UBE2L3, UBE2L5, UBE2L6, UBE2M, UBE2N, UBE2O, UBE2Q1, UBE2Q2, UBE2R2, UBE2S, UBE2T, UBE2V1, UBE2V2, UBE2W, UBE2Z, UBE3A, UBE3B, UBE3C, UBE3D, UBE4A, UBE4B, UBFD1, UBIAD1, UBL3, UBL4A,
UBL5, UBL7, UBN1, UBN2, UBOX5, UBP1, UBQLN1, UBQLN2, UBQLN4, UBR1, UBR2, UBR3, UBR5, UBR7, UBTD1, UBTD2, UBTF, UBXN1, UBXN10, UBXN11, UBXN2A, UBXN2B, UBXN4, UBXN6, UBXN7,
UCHL3, UCHL5, UCK2, UCKL1, UCN2, UCP2, UEVLD, UFD1, UFL1, UFM1, UFSP1, UFSP2, UGCG, UGGT1, UGP2, UHMK1, UHRF1, UHRF2, UIMC1, ULBP1, ULBP3, ULK2, ULK3, ULK4, UMAD1,
UMODL1, UMPS, UNC119, UNC13D, UNC45A, UNC50, UNC5A, UNC5C, UNC79, UNC93B1, UNG, UNK, UPF1, UPF2, UPF3A, UPF3B, UPK2, UPK3BL1, UPP1, UPP2, UPRT, UQCC1, UQCC2, UQCC3, UQCC4,
UQCC5, UQCC6, UQCR10, UQCR11, UQCRB, UQCRC1, UQCRC2, UQCRH, UQCRQ, URB1, URB2, URGCP, URGCP-MRPS24, URI1, URM1, UROD, UROS, USB1, USE1, USF1, USF2, USF3, USH1G, USO1, USP1,
USP10, USP11, USP12, USP14, USP15, USP16, USP19, USP2, USP22, USP24, USP25, USP27X, USP3, USP30, USP31, USP32, USP33, USP34, USP35, USP36, USP37, USP38, USP39, USP4, USP42,
USP44, USP45, USP46, USP47, USP48, USP49, USP5, USP51, USP53, USP54, USP6NL, USP7, USP8, USP9X, USPL1, UST, UTP11, UTP14A, UTP15, UTP18, UTP23, UTP25, UTP3, UTP4, UTP6,
UTRN, UTS2B, UVRAG, UVSSA, UXS1, UXT, VAC14, VAMP1, VAMP2, VAMP4, VAMP7, VAMP8, VANGL1, VANGL2, VAPA, VAPB, VARS2, VASH1, VASP, VAV1, VAV2, VAV3, VCAM1, VCF1, VCF2,
VCL, VCP, VCPIP1, VCPKMT, VCX, VDAC1, VDAC2, VDAC3, VDR, VEGFA, VEGFC, VEZF1, VEZT, VGF, VGLL4, VILL, VIM, VIPAS39, VIPR1, VIRMA, VKORC1, VKORC1L1, VLDLR, VMA12, VMA21,
VMA22, VMAC, VMP1, VNN2, VOPP1, VPS11, VPS13B, VPS13C, VPS13D, VPS18, VPS25, VPS26A, VPS26B, VPS26C, VPS28, VPS29, VPS33A, VPS33B, VPS35, VPS35L, VPS36, VPS37A, VPS37B, VPS37C, VPS37D,
VPS39, VPS41, VPS45, VPS4A, VPS4B, VPS50, VPS51, VPS52, VPS53, VPS54, VPS72, VPS8, VPS9D1, VRK1, VRK2, VRK3, VRTN, VSIG10, VSIG4, VSIG8, VSIR, VSTM2L, VSTM4, VTA1, VTI1A,
VTN, VWA5A, VWA7, VWA8, VWC2, VWCE, WAC, WAPL, WARS1, WARS2, WAS, WASF1, WASF2, WASHC2A, WASHC2C, WASHC3, WASHC4, WASHC5, WASL, WBP1, WBP11, WBP1L, WBP2, WBP2NL, WBP4,
WDCP, WDFY1, WDFY2, WDFY4, WDHD1, WDPCP, WDR1, WDR11, WDR12, WDR13, WDR18, WDR19, WDR24, WDR25, WDR26, WDR27, WDR3, WDR31, WDR33, WDR35, WDR36, WDR37, WDR4, WDR41, WDR43,
WDR44, WDR45, WDR45B, WDR46, WDR47, WDR48, WDR5, WDR53, WDR54, WDR55, WDR59, WDR5B, WDR62, WDR7, WDR70, WDR73, WDR74, WDR75, WDR76, WDR77, WDR81, WDR82, WDR83, WDR83OS, WDR87,
WDR89, WDR91, WDR93, WDSUB1, WDTC1, WEE1, WFDC12, WFDC3, WHAMM, WHR1, WHRN, WIPF1, WIPF2, WIPI1, WIPI2, WIZ, WNK1, WNT1, WNT10A, WNT2B, WNT5B, WRAP53, WRN, WRNIP1, WSB2,
WTAP, WWC3, WWOX, WWP1, WWP2, WWTR1, XAB2, XAF1, XBP1, XCL1, XCR1, XDH, XIAP, XKR6, XKR9, XKRX, XPA, XPC, XPNPEP1, XPNPEP3, XPO1, XPO5, XPO6, XPO7, XPOT,
XPR1, XRCC2, XRCC3, XRCC4, XRCC5, XRCC6, XRN1, XRN2, XRRA1, XTBD1, XXYLT1, XYLB, XYLT1, XYLT2, YAF2, YAP1, YARS1, YARS2, YBEY, YBX1, YBX2, YBX3, YDJC, YEATS2, YEATS4,
YES1, YIF1A, YIF1B, YIPF1, YIPF2, YIPF3, YIPF4, YIPF5, YIPF6, YIPF7, YJU2, YJU2B, YKT6, YLPM1, YME1L1, YOD1, YPEL1, YPEL2, YPEL3, YPEL4, YPEL5, YTHDC1, YTHDC2, YTHDF1, YTHDF2,
YTHDF3, YWHAB, YWHAE, YWHAG, YWHAH, YWHAQ, YWHAZ, YY1, YY1AP1, ZACN, ZAP70, ZAR1L, ZBBX, ZBED11, ZBED2, ZBED3, ZBED4, ZBED5, ZBED6, ZBED8, ZBED8L, ZBP1, ZBTB1, ZBTB10, ZBTB11,
ZBTB14, ZBTB17, ZBTB18, ZBTB2, ZBTB20, ZBTB21, ZBTB22, ZBTB24, ZBTB25, ZBTB3, ZBTB32, ZBTB33, ZBTB34, ZBTB35, ZBTB37, ZBTB38, ZBTB4, ZBTB40, ZBTB41, ZBTB43, ZBTB44, ZBTB45, ZBTB48, ZBTB5, ZBTB6,
ZBTB7A, ZBTB7B, ZBTB9, ZC2HC1A, ZC2HC1C, ZC3H10, ZC3H11A, ZC3H11D, ZC3H12A, ZC3H12C, ZC3H12D, ZC3H13, ZC3H15, ZC3H18, ZC3H3, ZC3H4, ZC3H6, ZC3H7A, ZC3H7B, ZC3HAV1, ZC3HC1, ZC4H2, ZCCHC14, ZCCHC17, ZCCHC2,
ZCCHC24, ZCCHC4, ZCCHC7, ZCCHC8, ZCCHC9, ZCRB1, ZCWPW1, ZCWPW2, ZDBF2, ZDHHC1, ZDHHC12, ZDHHC13, ZDHHC14, ZDHHC15, ZDHHC16, ZDHHC18, ZDHHC2, ZDHHC21, ZDHHC24, ZDHHC3, ZDHHC4, ZDHHC5, ZDHHC6, ZDHHC7, ZDHHC8,
ZEB1, ZEB2, ZER1, ZFAND1, ZFAND2A, ZFAND2B, ZFAND3, ZFAND4, ZFAND5, ZFAND6, ZFAT, ZFC3H1, ZFHX2, ZFP1, ZFP14, ZFP2, ZFP3, ZFP30, ZFP36, ZFP36L1, ZFP36L2, ZFP37, ZFP41, ZFP57, ZFP62,
ZFP64, ZFP69, ZFP90, ZFP91, ZFP91-CNTF, ZFPL1, ZFPM2, ZFR, ZFTRAF1, ZFX, ZFYVE1, ZFYVE16, ZFYVE19, ZFYVE21, ZFYVE26, ZFYVE27, ZFYVE28, ZFYVE9, ZGPAT, ZGRF1, ZHX1, ZHX1-C8orf76, ZHX2, ZHX3, ZIK1,
ZKSCAN2, ZKSCAN3, ZKSCAN4, ZKSCAN5, ZKSCAN8, ZMAT1, ZMAT2, ZMAT3, ZMAT5, ZMIZ1, ZMIZ2, ZMPSTE24, ZMYM2, ZMYM3, ZMYM4, ZMYM5, ZMYM6, ZMYND12, ZMYND8, ZNF10, ZNF101, ZNF106, ZNF107, ZNF117, ZNF12,
ZNF121, ZNF124, ZNF133, ZNF134, ZNF136, ZNF138, ZNF140, ZNF141, ZNF142, ZNF143, ZNF146, ZNF148, ZNF155, ZNF16, ZNF160, ZNF165, ZNF169, ZNF17, ZNF174, ZNF175, ZNF177, ZNF18, ZNF180, ZNF181, ZNF182,
ZNF184, ZNF185, ZNF189, ZNF19, ZNF195, ZNF197, ZNF2, ZNF20, ZNF200, ZNF202, ZNF207, ZNF211, ZNF212, ZNF213, ZNF217, ZNF219, ZNF221, ZNF222, ZNF224, ZNF225, ZNF226, ZNF227, ZNF229, ZNF23, ZNF230,
ZNF232, ZNF235, ZNF236, ZNF239, ZNF24, ZNF248, ZNF25, ZNF250, ZNF251, ZNF253, ZNF254, ZNF256, ZNF260, ZNF263, ZNF264, ZNF266, ZNF268, ZNF274, ZNF275, ZNF276, ZNF277, ZNF28, ZNF280A, ZNF280B, ZNF280C,
ZNF280D, ZNF281, ZNF282, ZNF283, ZNF284, ZNF286A, ZNF286B, ZNF292, ZNF3, ZNF300, ZNF302, ZNF304, ZNF311, ZNF316, ZNF317, ZNF318, ZNF319, ZNF320, ZNF321P, ZNF324, ZNF324B, ZNF326, ZNF329, ZNF331, ZNF333,
ZNF335, ZNF337, ZNF33A, ZNF33B, ZNF341, ZNF343, ZNF345, ZNF346, ZNF347, ZNF35, ZNF350, ZNF354A, ZNF354B, ZNF354C, ZNF362, ZNF365, ZNF366, ZNF367, ZNF37A, ZNF382, ZNF383, ZNF384, ZNF385A, ZNF391, ZNF394,
ZNF395, ZNF397, ZNF398, ZNF404, ZNF407, ZNF408, ZNF41, ZNF410, ZNF414, ZNF416, ZNF417, ZNF418, ZNF419, ZNF420, ZNF423, ZNF425, ZNF426, ZNF429, ZNF43, ZNF430, ZNF431, ZNF432, ZNF433, ZNF436, ZNF438,
ZNF44, ZNF441, ZNF443, ZNF444, ZNF446, ZNF449, ZNF45, ZNF451, ZNF460, ZNF461, ZNF462, ZNF468, ZNF470, ZNF473, ZNF48, ZNF484, ZNF486, ZNF487, ZNF488, ZNF490, ZNF491, ZNF496, ZNF497, ZNF500, ZNF501,
ZNF503, ZNF506, ZNF507, ZNF510, ZNF511, ZNF511-PRAP1, ZNF512, ZNF512B, ZNF513, ZNF514, ZNF516, ZNF517, ZNF518A, ZNF519, ZNF521, ZNF524, ZNF525, ZNF526, ZNF527, ZNF528, ZNF529, ZNF530, ZNF536, ZNF540, ZNF541,
ZNF543, ZNF544, ZNF546, ZNF547, ZNF548, ZNF549, ZNF550, ZNF552, ZNF554, ZNF555, ZNF557, ZNF558, ZNF559, ZNF561, ZNF562, ZNF563, ZNF564, ZNF565, ZNF566, ZNF567, ZNF568, ZNF569, ZNF57, ZNF570, ZNF572,
ZNF573, ZNF574, ZNF575, ZNF576, ZNF578, ZNF579, ZNF580, ZNF581, ZNF582, ZNF583, ZNF584, ZNF585A, ZNF585B, ZNF586, ZNF587B, ZNF589, ZNF593, ZNF594, ZNF596, ZNF598, ZNF599, ZNF605, ZNF606, ZNF608, ZNF609,
ZNF610, ZNF613, ZNF616, ZNF619, ZNF621, ZNF622, ZNF623, ZNF624, ZNF625, ZNF625-ZNF20, ZNF626, ZNF627, ZNF628, ZNF630, ZNF638, ZNF639, ZNF641, ZNF644, ZNF646, ZNF649, ZNF652, ZNF653, ZNF654, ZNF655, ZNF658,
ZNF664, ZNF665, ZNF668, ZNF669, ZNF670, ZNF670-ZNF695, ZNF671, ZNF672, ZNF674, ZNF675, ZNF677, ZNF678, ZNF680, ZNF682, ZNF683, ZNF684, ZNF687, ZNF688, ZNF689, ZNF691, ZNF692, ZNF695, ZNF696, ZNF7, ZNF70,
ZNF700, ZNF701, ZNF704, ZNF706, ZNF707, ZNF708, ZNF709, ZNF71, ZNF710, ZNF714, ZNF718, ZNF721, ZNF736, ZNF737, ZNF74, ZNF740, ZNF746, ZNF747, ZNF749, ZNF75D, ZNF76, ZNF761, ZNF763, ZNF764, ZNF765,
ZNF766, ZNF768, ZNF770, ZNF771, ZNF773, ZNF774, ZNF775, ZNF776, ZNF778, ZNF780A, ZNF781, ZNF782, ZNF783, ZNF784, ZNF785, ZNF786, ZNF787, ZNF789, ZNF79, ZNF790, ZNF791, ZNF793, ZNF799, ZNF8, ZNF800,
ZNF804A, ZNF805, ZNF808, ZNF81, ZNF813, ZNF816, ZNF821, ZNF823, ZNF827, ZNF829, ZNF83, ZNF830, ZNF831, ZNF836, ZNF837, ZNF839, ZNF843, ZNF846, ZNF85, ZNF850, ZNF852, ZNF862, ZNF865, ZNF875, ZNF879,
ZNF891, ZNF92, ZNF93, ZNFX1, ZNG1A, ZNG1C, ZNG1E, ZNHIT1, ZNHIT2, ZNHIT3, ZNHIT6, ZNRD2, ZNRF1, ZNRF2, ZP3, ZPBP, ZPBP2, ZPR1, ZRANB2, ZRANB3, ZRSR2, ZSCAN12, ZSCAN16, ZSCAN18, ZSCAN2,
ZSCAN20, ZSCAN21, ZSCAN22, ZSCAN23, ZSCAN25, ZSCAN26, ZSCAN29, ZSCAN30, ZSCAN31, ZSCAN32, ZSCAN9, ZSWIM1, ZSWIM3, ZSWIM4, ZSWIM5, ZSWIM6, ZSWIM7, ZSWIM8, ZSWIM9, ZUP1, ZW10, ZWILCH, ZYG11A, ZYG11B, ZYX,
ZZEF1, ZZZ3
